# negative regulation of transcription by RNA polymerase I

Organism: Canis lupus familiaris
Source: Gene Ontology annotations
Aspect: biological process
Evidence codes: IEA electronic annotation

Any process that stops, prevents, or reduces the frequency, rate or extent of transcription mediated by RNA polymerase I.

Genes annotated directly (2):
- CREBBP (CREB binding protein): involved in, IEA
- MAF1 (MAF1 homolog, negative regulator of RNA polymerase III): involved in, IEA

Further genes annotated to more specific terms (3):
- NOP53 (NOP53 ribosome biogenesis factor)
- MACROH2A2 (macroH2A.2 histone)
- MACROH2A1 (macroH2A.1 histone)

Identifier: GO:0016479
Synonyms: down regulation of transcription from RNA polymerase I promoter; down-regulation of transcription from RNA polymerase I promoter; downregulation of transcription from RNA polymerase I promoter; negative regulation of transcription from Pol I promoter; negative regulation of transcription from RNA polymerase I promoter
Parent terms: is a regulation of transcription by RNA polymerase I; is a negative regulation of DNA-templated transcription
Regulates: negatively regulates transcription by RNA polymerase I
Child terms with annotated genes: negative regulation of transcription of nucleolar large rRNA by RNA polymerase I (4)
